Organism: Homo sapiens
Source: DSigDB
Evidence: PubChem bioassay activity

Targets (4):
- AR (androgen receptor): Ratio Potency (uM) 48.9662 uM
- NR1H4 (nuclear receptor subfamily 1 group H member 4)
- AHR (aryl hydrocarbon receptor): AhR Potency (uM) 2.52886 uM; Potency 10.8707 uM; Potency 35.4813 uM
- ESR1 (estrogen receptor 1): Potency 15.3553 uM; Potency 17.3739 uM; Ratio Potency (uM) 27.5425 uM

Compound: QUINALPHOS
